# TEAD3 (TEA domain transcription factor 3)

Organism: Homo sapiens
Source: ChEA3 tissue library, liver
Content: genes co-expressed with the factor in samples of this tissue

Co-expressed genes (300):
NTF4, IRX2-DT, CERCAM, COL5A1, BMP1, WNT5A, ASAP3, OVCH2, PTK7, PRR15, TENT5B, JPH2, IRX2, RPL29P19, THBS3, SEMA4C, OR7C1, KRT223P, SLC27A6, GRHL2, EFS, CPXM2, OR2T10, CCDC80, SRC,
TMTC2, BNIPL, CGB7, CDON, STXBP6, DSC3, MFAP5, L1TD1, GABRP, SNAI2, AHDC1, ANXA8, SLITRK6, TRIP10, PORCN, SPEG, ADAMTS6, POU3F1, VTCN1, SLC2A1, FBN1, RP11-339B21.8, CTB-60B18.22, RP5-944M2.4, ATP2B4,
CASQ1, PTGES, TMEM43, MARVELD1, SSTR4, ERVV-1, UCN2, ZBTB22, C8orf58, KRT17P1, RECK, RP11-438L7.3, CD248, CUL7, KRT5, AC087650.1, CYP26B1, CHST14, SLC1A6, CAPS, MXRA8, A2ML1, SH3GLB2, TGM1, EMILIN2,
MNMIP1, CDSN, XAGE2, PROM2, TCEAL4, OR2T5, BEAN1, ZDHHC7, APOOP4, C5orf46, GOLGA6L2, FAM181B, PKP1, AC004870.5, TIMP3, MFAP2, ZBTB4, COL1A2, KRT6A, WWC3, KCTD1, KANK4, LEMD2, ADGRF4, COL7A1,
TNS4, B3GNT9, NYNRIN, IRX1, PRAG1, GRAMD2A, CCN1, RP5-1155K23.4, ADAMTSL5, HCFC1R1, PRX, NFATC4, IVL, CTB-60B18.23, MOXD1, SEMA3C, TBX18, KCNMB4, SPINT3, ANXA8L1, ATXN7L3, CORO6, CACNA2D3, CUEDC1, PLCD1,
SLC12A4, NLGN2, SCEL, NME2P1, ACAP3, TH, ZBTB47, RP5-981L23.2, TNNT3, OSR1, SEMA5A, UBL3, PLEKHG4B, KCNK12, LAYN, OR7E91P, RP11-807H22.6, FKBP10, DSG3, CCDC89, NT5DC2, P2RX2, SMCO3, C22orf23, RGL2,
CTF1, KRT17P2, MED15, SLC39A2, NECTIN4, TOM1L2, TCEAL3, RP11-552J9.1, VGLL3, GJA5, WFDC6, PXN, POFUT2, AHNAK2, COL3A1, NOG, BOLA3P2, ANKFN1, CLEC1A, RERE, PTPN21, TBKBP1, RAB11FIP5, COL16A1, ZNF827,
PRELID2P1, PLOD1, MICALL1, FCHSD1, KRT24, UPK3BL1, DSC2, FUT8, MINK1, RP11-100G15.7, IFT140, MAGEE1, SLC39A13, ADAMTS7P3, CARM1, GPR78, LAMA3, DYRK1B, IL38, DTX3, TFE3, ALCAM, COL17A1, CNKSR1, ITGB6,
SRGAP2, GJB3, ARHGAP40, PIAS3, DVL3, TMEM132A, PLSCR5, WIZ, TES, ZNF783, PKP3, WFDC2, LZTS2, DLGAP4, CAPNS1, KRT14, XG, CDH10, TNPO2, GBA1LP, CNOT12, GPX7, RGCC, AC234582.2, PSG5,
PIP5K1C, SGSM2, PLXNA3, CHST2, SLC9A1, SCAMP4, MXRA7, SYDE1, CD276, MDFI, GALNT13, TBC1D20, ARMCX2, LRRC41, MEIS3, ZNF362, MPZL1, ARFGAP1, FBLIM1, KDELR1, NACAD, RHBDF1, TGM4, FAM219A, P3H3,
PBX2, CITED2, NSG1, TAOK2, DSG2, NISCH, LYPD3, KLK3, FN1, NKPD1, GOLGA2, PCBP4, LRRTM3, LAMB1, GOLGA8A, CTIF, PACS2, GNB3, EDA2R, FGD1, LLGL1, CRISPLD2, KRT16P5, GOLGA2P7, OR2T35,
MXRA5, ZBED2, CFAP184, PPP2R3A, CFAP300, FAP, OR10A3, ARHGEF17, P3H4, FKBP9, ZFP42, SSH3, CHIAP2, ITGAV, MAST2, PLK5, MXD4, RP11-642E20.3, MAGED2, ZNF251, CACNG4, PHETA2, EFEMP2, KCTD16, FGF11
